GO term: positive regulation of cell proliferation in bone marrow
Species: Macaca mulatta
Database: Gene Ontology annotations
Description: A process that activates or increases the frequency, rate or extent of cell proliferation in the bone marrow.
Identifier: GO:0071864
Synonyms: positive regulation of bone marrow cell proliferation; up regulation of cell proliferation in bone marrow; up-regulation of cell proliferation in bone marrow; upregulation of cell proliferation in bone marrow
Parent terms: is a positive regulation of cell population proliferation; is a regulation of cell proliferation in bone marrow
Regulates: positively regulates cell proliferation in bone marrow
Aspect: biological process
Evidence codes: IEA electronic annotation

Genes annotated directly (1):
- LEF1 (lymphoid enhancer binding factor 1): involved in, IEA
